Organism: Xenopus laevis
Source: Alliance of Genome Resources disease annotations
Evidence codes: IEA electronic annotation

Associated genes (1):
- cenpf.L (centromere protein F L homeolog): implicated via orthology, IEA based on CENPF (Hsa)

Disease: Stromme syndrome
A primary ciliary dyskinesia that is characterized by autosomal recessive inheritance and ciliopathy with some type of intestinal atresia, variable ocular abnormalities, microcephaly, and has material basis in compound heterozygous mutation in the CENPF gene on chromosome 1q41.
Identifier: DOID:0110595
Synonyms: apple peel syndrome with microcephaly and ocular anomalies; CENPF-RELATED CONDITION; CENPF-RELATED DISORDERS; CILD31; jejunal atresia with microcephaly and ocular anomalies; lethal fetal brain malformation-duodenal atresia-bilateral renal hypoplasia syndrome
Parent terms: is a intestinal atresia; is a microcephaly; is a syndrome; is a Eye Abnormalities; is a primary ciliary dyskinesia
